breast papillary carcinoma
Homo sapiens, Harmonizome dataset DISEASES Text-mining Gene-Disease Association Evidence Scores

Set type: disease
Association: gene-disease associations from automated text-mining of biomedical literature
Measurement: association by text-mining

Genes (18):
ERC1, SYP, RCC1, PGR, MYH11, ESR1, PKD1P6, KRT5, PKD1, IDH2, TSC2, IDH1, CHGA, PTCH1, SLC16A4, SLC16A3, ERBB2, RET
